KEGG_MEDICUS_REFERENCE_MERTK_MEDIATED_RECOGNITION_AND_ENGULFMENT
Homo sapiens, MSigDB 2026.2.Hs, KEGG MEDICUS pathways

Pathway Definition from KEGG: PtdSer(outer) -> (GAS6,PROS1,TIM4) -> MERTK -> FAK. MERTK-mediated recognition and engulfment. Pathway ID: N01762. Pathway type: Reference. Pathway class: nt06535 Efferocytosis.

Exact source: N01762

Members (5):
GAS6, MERTK, PROS1, PTK2, TIMD4
